Organism: Candida tropicalis MYA-3404
Source: Gene Ontology annotations
Aspect: molecular function
Evidence codes: IEA electronic annotation

Genes annotated directly: enables, IEA (9):
- NDH51 (Ndh51p)
- LYS4 (homoaconitate hydratase)
- LEU1 (3-isopropylmalate dehydratase)
- FESUR1 (Fesur1p)
- CTRG_03245 (uncharacterized protein)
- NTG1 (bifunctional N-glycosylase/AP lyase)
- ACO1 (aconitate hydratase)
- ACO2 (aconitate hydratase)
- LAB5 (putative lipoate synthase)

GO term: 4 iron, 4 sulfur cluster binding
Binding to a 4 iron, 4 sulfur (4Fe-4S) cluster; this cluster consists of four iron atoms, with the inorganic sulfur atoms found between the irons and acting as bridging ligands.
Identifier: GO:0051539
Synonyms: 4 Fe 4 S cluster binding; 4 iron, 4 sulphur cluster binding; 4Fe-4S cluster binding; iron-sulfur cluster 4Fe-4S binding; iron-sulphur cluster 4Fe-4S binding; tetrairon tetrasulfide cluster binding
Parent terms: is a iron-sulfur cluster binding
